Organism: Homo sapiens
Source: TransmiR v3, ChIP-seq

Level 1: binding at a predicted promoter (152):
hsa-let-7e, hsa-mir-6081, hsa-mir-649, hsa-mir-3132, hsa-mir-4508, hsa-mir-6516, hsa-mir-563, hsa-mir-548s, hsa-mir-24-1, hsa-mir-3155a, hsa-mir-4640, hsa-mir-337, hsa-mir-4761, hsa-mir-6829, hsa-mir-6508, hsa-mir-7114, hsa-mir-1255a, hsa-mir-10399, hsa-mir-181a-1, hsa-mir-7854, hsa-mir-4256, hsa-mir-1180, hsa-mir-1843, hsa-mir-548aw, hsa-mir-12128,
hsa-mir-4435-1, hsa-mir-11401, hsa-mir-615, hsa-mir-199b, hsa-mir-4632, hsa-mir-4505, hsa-mir-1303, hsa-mir-548aa-2, hsa-mir-4683, hsa-mir-661, hsa-mir-4716, hsa-mir-6805, hsa-mir-4488, hsa-mir-6504, hsa-mir-9902-1, hsa-mir-6784, hsa-mir-6724-2, hsa-mir-6077, hsa-mir-548o, hsa-mir-5571, hsa-mir-665, hsa-mir-3154, hsa-mir-27b, hsa-mir-6755, hsa-mir-8086,
hsa-mir-8071-1, hsa-let-7i, hsa-mir-1302-10, hsa-mir-1183, hsa-mir-6724-1, hsa-mir-9902-2, hsa-mir-1343, hsa-mir-4429, hsa-mir-11399, hsa-mir-4486, hsa-mir-8066, hsa-mir-616, hsa-mir-99b, hsa-mir-6770-2, hsa-mir-4802, hsa-mir-3667, hsa-mir-10396b, hsa-mir-5004, hsa-mir-12136, hsa-mir-3128, hsa-mir-125a, hsa-mir-4515, hsa-mir-629, hsa-mir-6859-1, hsa-mir-5093,
hsa-mir-3188, hsa-mir-23b, hsa-mir-3151, hsa-mir-7107, hsa-mir-33b, hsa-mir-451b, hsa-mir-3648-1, hsa-mir-1234, hsa-mir-760, hsa-mir-6740, hsa-mir-7159, hsa-mir-6859-4, hsa-mir-1199, hsa-mir-4804, hsa-mir-3922, hsa-mir-190a, hsa-mir-3178, hsa-mir-12119, hsa-mir-2467, hsa-mir-4706, hsa-mir-6765, hsa-mir-7846, hsa-mir-5692c-2, hsa-mir-6859-2, hsa-mir-12122,
hsa-mir-4257, hsa-mir-6746, hsa-mir-10a, hsa-mir-9898, hsa-mir-639, hsa-mir-3675, hsa-mir-6772, hsa-mir-4517, hsa-mir-139, hsa-mir-92b, hsa-mir-3180-1, hsa-mir-181b-1, hsa-mir-548ac, hsa-mir-5087, hsa-mir-4440, hsa-mir-10396a, hsa-mir-16-2, hsa-mir-6796, hsa-mir-4514, hsa-mir-8089, hsa-mir-6767, hsa-mir-4681, hsa-mir-3688-2, hsa-mir-606, hsa-mir-10525,
hsa-mir-10401, hsa-mir-4737, hsa-mir-1225, hsa-mir-4660, hsa-mir-10392, hsa-mir-6511a-2, hsa-mir-6893, hsa-mir-6129, hsa-mir-15b, hsa-mir-3180-2, hsa-mir-6797, hsa-mir-3648-2, hsa-mir-3180-5, hsa-mir-6777, hsa-mir-6724-3, hsa-mir-550a-2, hsa-mir-564, hsa-mir-6724-4, hsa-mir-3180-3, hsa-mir-3975, hsa-mir-5698, hsa-mir-4999, hsa-mir-1976, hsa-mir-10398, hsa-mir-4441,
hsa-mir-6888, hsa-mir-3134

Level 2: binding at a promoter supported by high-throughput data (212):
hsa-let-7a-1, hsa-let-7d, hsa-let-7f-1, hsa-mir-101-2, hsa-mir-106b, hsa-mir-1226, hsa-mir-1227, hsa-mir-1236, hsa-mir-1273c, hsa-mir-1273d, hsa-mir-1278, hsa-mir-1286, hsa-mir-1296, hsa-mir-1306, hsa-mir-130b, hsa-mir-1322, hsa-mir-144, hsa-mir-17, hsa-mir-1825, hsa-mir-185, hsa-mir-18a, hsa-mir-1908, hsa-mir-19a, hsa-mir-19b-1, hsa-mir-20a,
hsa-mir-21, hsa-mir-210, hsa-mir-2110, hsa-mir-2278, hsa-mir-25, hsa-mir-2909, hsa-mir-29b-2, hsa-mir-29c, hsa-mir-301b, hsa-mir-3064, hsa-mir-30b, hsa-mir-30c-1, hsa-mir-30d, hsa-mir-30e, hsa-mir-3115, hsa-mir-3121, hsa-mir-3122, hsa-mir-3133, hsa-mir-3139, hsa-mir-3140, hsa-mir-3150a, hsa-mir-3163, hsa-mir-3173, hsa-mir-3177, hsa-mir-3189,
hsa-mir-320a, hsa-mir-339, hsa-mir-33a, hsa-mir-340, hsa-mir-3605, hsa-mir-3615, hsa-mir-3618, hsa-mir-3621, hsa-mir-3651, hsa-mir-3654, hsa-mir-3656, hsa-mir-3658, hsa-mir-3677, hsa-mir-3680-1, hsa-mir-3692, hsa-mir-3936, hsa-mir-3939, hsa-mir-3942, hsa-mir-3945, hsa-mir-4263, hsa-mir-4315-1, hsa-mir-4315-2, hsa-mir-4444-1, hsa-mir-4448, hsa-mir-4449,
hsa-mir-4453, hsa-mir-4458, hsa-mir-4461, hsa-mir-4467, hsa-mir-4470, hsa-mir-4479, hsa-mir-4485, hsa-mir-449a, hsa-mir-449b, hsa-mir-449c, hsa-mir-4504, hsa-mir-4511, hsa-mir-4512, hsa-mir-451a, hsa-mir-4633, hsa-mir-4642, hsa-mir-4644, hsa-mir-4651, hsa-mir-4653, hsa-mir-4654, hsa-mir-4655, hsa-mir-4657, hsa-mir-4659a, hsa-mir-4666a, hsa-mir-4720,
hsa-mir-4721, hsa-mir-4723, hsa-mir-4727, hsa-mir-4732, hsa-mir-4741, hsa-mir-4756, hsa-mir-4779, hsa-mir-4781, hsa-mir-4784, hsa-mir-4800, hsa-mir-4803, hsa-mir-5000, hsa-mir-5009, hsa-mir-5047, hsa-mir-5089, hsa-mir-5090, hsa-mir-5091, hsa-mir-5094, hsa-mir-548a-3, hsa-mir-548d-1, hsa-mir-548k, hsa-mir-548n, hsa-mir-548o-2, hsa-mir-550a-1, hsa-mir-550a-3,
hsa-mir-556, hsa-mir-5581, hsa-mir-5585, hsa-mir-5690, hsa-mir-5692b, hsa-mir-5697, hsa-mir-5706, hsa-mir-576, hsa-mir-586, hsa-mir-588, hsa-mir-590, hsa-mir-591, hsa-mir-593, hsa-mir-600, hsa-mir-6070, hsa-mir-6079, hsa-mir-6084, hsa-mir-6124, hsa-mir-6125, hsa-mir-621, hsa-mir-626, hsa-mir-628, hsa-mir-637, hsa-mir-640, hsa-mir-648,
hsa-mir-6505, hsa-mir-6511a-1, hsa-mir-6511b-1, hsa-mir-6512, hsa-mir-6514, hsa-mir-671, hsa-mir-6726, hsa-mir-6732, hsa-mir-6734, hsa-mir-6739, hsa-mir-6748, hsa-mir-6760, hsa-mir-6766, hsa-mir-6770-1, hsa-mir-6770-3, hsa-mir-6775, hsa-mir-6778, hsa-mir-6789, hsa-mir-6802, hsa-mir-6803, hsa-mir-6804, hsa-mir-6806, hsa-mir-6816, hsa-mir-6821, hsa-mir-6831,
hsa-mir-6836, hsa-mir-6839, hsa-mir-6840, hsa-mir-6846, hsa-mir-6848, hsa-mir-6849, hsa-mir-6854, hsa-mir-6855, hsa-mir-6859-3, hsa-mir-6864, hsa-mir-6865, hsa-mir-6866, hsa-mir-6871, hsa-mir-6878, hsa-mir-6879, hsa-mir-6881, hsa-mir-6882, hsa-mir-6884, hsa-mir-7106, hsa-mir-7161, hsa-mir-762, hsa-mir-765, hsa-mir-8055, hsa-mir-877, hsa-mir-922,
hsa-mir-92a-1, hsa-mir-93, hsa-mir-937, hsa-mir-939, hsa-mir-940, hsa-mir-941-1, hsa-mir-941-2, hsa-mir-941-3, hsa-mir-941-4, hsa-mir-941-5, hsa-mir-943, hsa-mir-95

Transcription factor: CTBP1 (C-terminal binding protein 1)
